Organism: Mus musculus
Source: DIANA-TarBase v9

Targets supported by HITS-CLIP (1):
- Skp2 (S-phase kinase-associated protein 2)

microRNA: rco-miR167b
